Phenotype: fatigue
Species: Mus musculus
Database: Mouse Genome Informatics, Mammalian Phenotype annotations of single-gene genotypes
Description: easily exhausted due to mental or physical exertion
Identifier: MP:0002899
Synonyms: fatigability; fatigable
Parent terms: is a abnormal behavior
Child terms with annotated genes: impaired exercise endurance (67)

Genes whose perturbation gives this phenotype (11):
- Acadvl (acyl-Coenzyme A dehydrogenase, very long chain): Acadvl<tm1Vje>/Acadvl<tm1Vje> PMID:15025677
- Aggf1 (angiogenic factor with G patch and FHA domains 1): Aggf1<Gt(PT036)Byg>/Aggf1<+> PMID:27522498
- Atp2a2 (ATPase, Ca++ transporting, cardiac muscle, slow twitch 2): Atp2a2<tm1Fwuy>/Atp2a2<tm1Fwuy> PMID:11679415
- Dmd (dystrophin, muscular dystrophy): Dmd<mdx>/Y PMID:21893021; Dmd<mdx-5Cv>/Y PMID:21893021
- Fabp3 (fatty acid binding protein 3, muscle and heart): Fabp3<tm1Bin>/Fabp3<tm1Bin> PMID:10224224
- Gnai2 (G protein subunit alpha i2): Gnai2<tm1Lbi>/Gnai2<tm1Lbi> PMID:14612574
- L2hgdh (L-2-hydroxyglutarate dehydrogenase): L2hgdh<Gt(DC0625)Wtsi>/L2hgdh<Gt(DC0625)Wtsi> PMID:25763823
- Ppargc1a (peroxisome proliferative activated receptor, gamma, coactivator 1 alpha): Ppargc1a<tm1Dpk>/Ppargc1a<tm1Dpk> PMID:15760270
- Slc8a3 (solute carrier family 8 (sodium/calcium exchanger), member 3): Slc8a3<tm1Sso>/Slc8a3<tm1Sso> PMID:14722618
- Sod2 (superoxide dismutase 2, mitochondrial): Sod2<tm1Leb>/Sod2<tm1Leb> PMID:8790408; Sod2<tm1.1Kskk>/Sod2<tm1.1Kskk> PMID:15890620; Sod2<tm1Cje>/Sod2<tm1Cje> PMID:7493016
- Tph1 (tryptophan hydroxylase 1): Tph1<tm1Mlt>/Tph1<tm1Mlt> PMID:14597720

Further genes annotated to more specific terms (66):
Syne1, Ttn, Sco2, Mybpc2, Prkab2, Fhl1, Ark2n, Vgll2, Cav1, Aldh2, Nebl, Mtmr14, Bub1b, Ostn, Aplnr, Coq8a, Neu2, Ache, Pacsin2, Ank1, Orm1, Cdk5rap1, Jsrp1, Kcnj11, Ccr5,
Ppard, Ppargc1b, Gprasp3, Ctcf, Cacna1c, Des, Nln, Agl, Ncoa3, Mettl21c, Gyg1, Apln, Il10, Adck2, Cav2, Bex1, Cap2, Slc6a6, Pygm, Pfkm, Slc25a25, Mterf2, Mss51, Sprtn, Slc16a3,
Sgcd, Slc18a3, Dhtkd1, Coa8, Cox7a2l, Mcu, Dcaf6, Cacna1s, Eef1d, Npl, Chchd10, Slc6a8, Pnpla8, Gnao1, Pus1, Col13a1
